Organism: Homo sapiens
Source: ChEA3 tissue library, lymphatic
Content: genes co-expressed with the factor in samples of this tissue

Co-expressed genes (300):
KLF17P2 RPL29P23 AC007365.4 RP11-403F21.4 CXorf49 CXorf49B RP11-402P6.9 SPINK7 HMGN2P28 GJB4 AC092573.2 TRAJ54 TRBV27 TRAJ53 MAZ LDC1P NKX2-1 AGAP13P TRAV8-5 ANTXRLP1 RP11-794P6.2 RHOXF1P1 FAM25A OR7E106P ACSM5P1
RP11-248C1.3 RNASE7 MS4A15 OR10G2 RP11-157F24.1 LMO7 RP11-815J4.6 SFTA3 AC090958.5 LY6L MUC22 RP11-1221G12.2 ENPP7P14 TRBV11-1 RP11-1396O13.1 PRSS3P3 MED28P7 OR3A3 RP11-645C24.4 TRBV11-3 LMO7DN RP11-100G15.10 OVOL1 NLRP3P1 ADIPOQ
OR10R2 OR5E1P RP6-24A23.6 OR10R3P CALML3 ANKRD62P1 NFATC3 RP11-404O13.4 TRAV8-3 RP11-119F19.4 PPP2R2D AC243587.1 HMGN2P5 RP13-16H11.9 MCRIP2P1 RP5-875O13.6 RP3-370M22.8 FGF10 RP11-294C11.3 C20orf204 RP11-613H2.1 TG ANTXRL AC131097.4 IGHVII-44-2
LGALS17A RP11-551L14.8 ANKFN1 RP11-402P6.13 TRDJ2 RP11-466F5.6 CCL27 FAM238B IRX1 ERLEC1P1 AL450992.6 HCG9P5 CTD-2104P17.1 KRTAP5-11 ENPP7P2 RP11-204M4.2 BLID RP11-15B24.3 RP11-451G4.2 CDX1 BCORP1 ENPP7P7 UBE2Q2P11 ANXA8L1 IDSP1
FAM25BP FAM86HP AC007389.1 LIAT1 LAT CA3 FAM86FP PGAM2 ENPP7P3 LRRC77P CLCA4 RP11-192I24.1 RP11-508N22.9 RP11-643G16.4 DEFA10P RP11-69A21.2 ECEL1P2 PAX9 BMP8A IGLL1 ZNF512 PRSS3 AC007228.8 CTD-2545G14.7 PRIM2
TTC36 RPL7P42 OFD1P6Y RP11-141C7.5 GREP1 LCT DEFT1P2 TRAJ42 GUSBP8 OR1R1 ZNF337 RP11-81A22.5 LARP6 RP4-533D7.3 PADI6 SSUH2 RP11-301M17.1 CTC-281F24.5 VENTXP6 AC006116.20 MAPK15 ANKRD20A7P AC092835.2 GPR61 KIZ
CCDC33 IQSEC3 PAGE2B GKN3P OR2A4 ATP6AP1L RP11-274B21.12 ANOS2P KRT13 C1QTNF3-AMACR KCNE5 RP11-106M3.2 SPDYE18 ZFTA RIOX1 H1-12P PTH AC130709.1 TMEM61 IGHV3-35 FGF11 AC003958.1 KRT41P ADAM6 RP11-986G18.3
NCBP2L HNRNPCP2 DNMBP RP11-346J10.2 STARD5 MYH7 CPHL1P RP5-1065J22.4 WEE2 TRPM5 XXBAC-B33L19.15 CCDC179 WASHC2FP LY6D VIPR2 MLLT11 DUXAP6 RP11-206L10.8 RP11-885B4.2 FKBP4 SVIL2P RPSAP41 RP11-475I24.9 RP11-747H12.3 HLA-J
CYP4F32P OR52V1P ZNF839 CT62 CTC-344H19.6 SUZ12P1 KIF28P BRWD1P2 RP11-15H20.8 PTP4A1P6 OR1D3P TDH PGBD4P3 C14orf180 FIGNL2 AP002884.2 ENDOU FAM238A HMGB3P20 OBI1 RPL23AP2 MIPEPP3 OR7E126P AC002519.6 FUT4
AP000304.12 TUBA1B FADD TEX21P ST3GAL6 ZNF718 CTD-2547E10.6 ENPP7P1 CHST4 CEP164P1 CDIPTOSP RP1-302G2.5 RP11-392E22.9 CFAP99 MYL6B FOXE1 CHFR RP11-303G3.6 CYP4F35P TRIM26BP HOXA10 MLIP RP11-100G15.12 CTD-2313N18.7 MKRN3
BMS1P3 BBOF1 CBR3 CTB-161M19.2 GLUD1P6 TRAJ18 C1QTNF9 NBPF5P SAPCD1 GAS2L1P2 RP1-172N19.1 MRPS31P4 BMS1P2 AC093063.2 NEURL4 FAM236A RNASE11 RP11-218E15.1 ADPRHL1 STPG4 HMGN2P36 RP11-123K3.4 ZNF550 DEFB109B TSGA10IP
IFT70B NUP210P3 CHMP4A RP3-465N24.5 CASP8AP2 SPTLC1P1 SCN3A HAUS5 SMG1P6 ENPP7P4 UBE2Q2P2 AGAP7P CERS6 RGPD3 SHQ1 ANKRD18A SPDYE15 RP11-89K11.1 GOLGA2P10 TMEM139 RP11-157L3.6 AAMDC AC129778.2 PARGP1 IL36RN

Transcription factor: MYCN (MYCN proto-oncogene, bHLH transcription factor)
